Organism: Danio rerio
Source: ZFIN single-gene phenotypes, by affected structure or process
Aspect: biological process

Genes whose perturbation gives this phenotype (2):
- prmt5 (protein arginine methyltransferase 5): (disrupted) prmt5<ihb1994/ihb1994> (AB) ZDB-PUB-190920-3
- dnd1 (DND microRNA-mediated repression inhibitor 1): (absent) pu5Tg + MO1-dnd1 ZDB-PUB-151030-11

Further genes annotated to more specific terms (20):
brca2, gdf9, cyp11a1.2, sox3, fshr, egfra, bmpr2b, ar, dmrt1, fshb, foxp3a, bmp15, pgr, star, epg5, unm_t30421, gh1, amh, pgrmc1, figla

Phenotype: female sex differentiation
The establishment of the sex of a female organism by physical differentiation.
Identifier: GO:0046660
Parent terms: is a sex differentiation; part of multicellular organism development
Child terms with annotated genes: development of primary female sexual characteristics (22)
